Organism: Dictyostelium discoideum
Source: Gene Ontology annotations
Aspect: cellular component
Evidence codes: IBA biological aspect of ancestor

Genes annotated directly: part of, IBA (4):
- DDB_G0288149 (hypothetical protein)
- DDB_G0271010 (hypothetical protein)
- bloc1s2 (biogenesis of lysosome-related organelles complex-1, subunit 2)
- DDB_G0284127 (hypothetical protein)

GO term: BORC complex
A protein complex that is involved in positioning of the lysosome within the cytoplasm and which is composed of BLOC1S1, BLOC1S2, BORCS5, BORCS6, BORCS7, BORCS8, KXD1 and SNAPIN. The BORC complex recruits ARL8 at the cytosolic face of lysosomes and couples them to microtubule plus-end-directed kinesin motors.
Identifier: GO:0099078
Parent terms: is a intracellular protein-containing complex
